Relations of Homo sapiens CEP95 in curated interaction databases, through Pathway Commons

CEP95 interacts with ATG16L1 (BioGRID) [PMID 37689310]; CARD10 (IntAct/BioGRID) [PMID 32296183]; CAV3 (IntAct/BioGRID) [PMID 28514442, 33961781]; CBY2 (IntAct/BioGRID) [PMID 25416956]; CCDC125 (IntAct/BioGRID) [PMID 32296183]; CCDC136 (BioGRID) [PMID 32296183]; CEP120 (IntAct/BioGRID) [PMID 26638075]; CEP128 (IntAct/BioGRID) [PMID 26638075]; CEP135 (IntAct/BioGRID) [PMID 26638075, 34079125]; CEP63 (IntAct) [PMID 35709258]; CFAP184 (BioGRID) [PMID 33961781]; CLK1 (BioGRID) [PMID 26167880]; FAM9B (IntAct/BioGRID) [PMID 25416956, 31515488]; FTL (BioGRID) [PMID 33961781]; GOLGA2 (IntAct/BioGRID) [PMID 32296183]; GOLGA6L9 (IntAct/BioGRID) [PMID 32296183]; HMG20A (IntAct/BioGRID) [PMID 32296183]; HNF4A (BIND) [PMID 14988562]; HNRNPA1L2 (IntAct/BioGRID) [PMID 30021884]; HOOK2 (IntAct/BioGRID) [PMID 32296183]; KRT27 (IntAct/BioGRID) [PMID 32296183]; LSM3 (BIND/IntAct/BioGRID) [PMID 15231747, 33961781]; LTBR (IntAct/BioGRID) [PMID 26186194, 28514442, 33961781]; MAGEA9 (BioGRID) [PMID 33961781]; MAGEA9B (BioGRID) [PMID 33961781].
CEP95 interacts with MCC (IntAct/BioGRID) [PMID 32296183]; MOV10 (BioGRID) [PMID 22658674]; MTUS2 (IntAct/BioGRID) [PMID 25416956, 31515488, 32296183]; NDC80 (BioGRID) [PMID 34079125]; NIN (BioGRID) [PMID 28718761]; NINL (IntAct/BioGRID) [PMID 26638075, 28718761]; NXF1 (BioGRID) [PMID 22658674]; PCM1 (IntAct/BioGRID) [PMID 26638075, 34079125]; PICK1 (IntAct/BioGRID) [PMID 32296183]; PIPSL (BioGRID) [PMID 33961781]; PRPS2 (BioGRID) [PMID 33961781]; RET (BioGRID) [PMID 26638075, 34079125]; RNF123 (BioGRID) [PMID 29676528]; SFN (IntAct/BioGRID) [PMID 36931259]; SOD1 (IntAct/BioGRID) [PMID 30021884]; SPATA46 (BioGRID) [PMID 26186194, 33961781]; SPICE1 (IntAct/BioGRID) [PMID 26638075]; TANK (IntAct/BioGRID) [PMID 30561431]; TFIP11 (IntAct/BioGRID) [PMID 32296183]; TP53BP2 (BioGRID) [PMID 32296183]; WHAMMP3 (BioGRID) [PMID 33961781]; YWHAB (IntAct/BioGRID) [PMID 28514442, 33961781, 36931259]; YWHAE (IntAct/BioGRID) [PMID 20936779, 35271311, 36931259]; YWHAG (IntAct/BioGRID) [PMID 20936779, 28514442, 33961781, 36931259]; YWHAH (IntAct/BioGRID) [PMID 28514442, 33961781, 36931259].
CEP95 interacts with YWHAQ (IntAct/BioGRID) [PMID 28514442, 33961781, 36931259]; YWHAZ (BioGRID) [PMID 36931259].